Gene list: Caffeine
Species: Homo sapiens
Database: Harmonizome dataset DrugBank Drug Targets
Description: A trimethylxanthine in which the three methyl groups are located at positions 1, 3, and 7. A purine alkaloid that occurs naturally in tea and coffee. (Chemical Entities of Biological Interest Ontology, CHEBI_27732)
Link: http://www.drugbank.ca/drugs/DB00201
Set type: drug
Association: protein-drug associations by manual literature curation
Measurement: association by literature curation

Genes (43):
ABCB1, ADORA1, ADORA2A, ATM, CYP1A1, CYP1A2, CYP1B1, CYP2C8, CYP2C9, CYP2D6, CYP2E1, CYP3A4, CYP3A5, CYP3A7, ITPR1, ITPR2, ITPR3, PDE10A, PDE11A, PDE1A, PDE1B, PDE1C, PDE2A, PDE3A, PDE3B,
PDE4A, PDE4B, PDE4C, PDE4D, PDE5A, PDE6A, PDE6B, PDE6C, PDE7A, PDE7B, PDE8A, PDE8B, PDE9A, PIK3CA, PIK3CB, PIK3CD, PRKDC, RYR1
